# 54865

Organism: Homo sapiens
Source: Enrichr library huMAP
Set type: proteins that physically interact with the named protein or belong to its complex
Resource: http://proteincomplexes.org/

Genes (13):
C1orf35, DHX30, DKC1, LARP7, LYAR, MPHOSPH10, PES1, RPF2, RPS5, STAU2, TENT4B, ZCCHC3, ZCCHC9
